PD224614
Homo sapiens, Probes & Drugs

Targets (10):
- CDK12 (cyclin dependent kinase 12): biochemical pActivity 7.45
- CCNH (cyclin H): biochemical pActivity 7.13
- CDK2 (cyclin dependent kinase 2): biochemical pActivity 6.31
- CDK9 (cyclin dependent kinase 9): biochemical pActivity 7.06
- MNAT1 (MNAT1 component of CDK activating kinase): biochemical pActivity 7.13
- CCNK (cyclin K): biochemical pActivity 6.73
- CCNA2 (cyclin A2): biochemical pActivity 6.31
- CCNT1 (cyclin T1): biochemical pActivity 7.06
- CDK7 (cyclin dependent kinase 7): biochemical pActivity 7.13
- CDK13 (cyclin dependent kinase 13): biochemical pActivity 6.73
